Regulator: PAX2 (paired box 2)
Species: Homo sapiens
Database: RegNetwork

Targets (480):
ABCC8, ACACA, ACADSB, ACD, ACOT2, ACOT6, ADAM10, ADCY2, AGAP2, AGO2, AJM1, AK3, AMFR, ANGPTL8, ANKRD52, ANKS1A, ANO8, AQP4-AS1, AREG, ARHGAP26, ARHGAP30, ARHGEF1, ARK2C, ARL4C, ARRDC4,
ART5, ASH1L, ATAD2, ATAD3B, ATF1, ATMIN, ATP6V0C, ATP6V0D1, AZIN2, BABAM2, BACE2, BAIAP2L1, BCL2L11, BEND5, BEX1, BFSP1, BHLHE40, BICRAL, BMP8A, BRS3, BTAF1, BTBD17, C11orf96, C1orf35, C1QL2,
C4orf33, C8orf82, CA3, CACNA1B, CATSPER2, CATSPER2P1, CAV1, CBARP, CCDC140, CD248, CERT1, CHD4, CHD8, CLASP2, CLDN4, CLEC1B, CLK3, CLK4, CLSTN1, CNTROB, COL4A2, CORO6, COX5A, COXFA4L2, CPEB2-DT,
CPNE7, CRTC3, CSMD3, CUL3, CUL5, CXCR4, CYB5B, CYB5D2, DAGLA, DALRD3, DDR1, DDX17, DEFB124, DENR, DERL1, DGAT2, DLG1, DLG2, DNAJB3P, DNAJC9-AS1, DOLK, DPAGT1, DRAXIN, DTX4, DUSP1,
DVL2, EBNA1BP2, ECHS1, EEF1D, EHD1, EIF4G3, EIF5A, ELAVL4, EMC6, ERBB2, ERP44, ESRRG, ETS1, FAM217B, FAM219A, FBP1, FBXW4, FGF13, FLJ42351, FLOT1, FLRT1, FLVCR2, FOXD3, FOXP1, FOXRED1,
FSTL3, FZD1, FZD5, FZD6, FZD8, GABBR2, GABPA, GABRB1, GAL3ST4, GALNT17, GANAB, GAS2L2, GATA3-AS1, GBA1, GCG, GJB4, GLA, GMPPB, GNRHR2, GPD1, GPR27, GSK3A, GTF3C1, HAPLN3, HBA1,
HBA2, HDAC3, HECTD4, HELQ, HMG20B, HNRNPK, HNRNPUL1, HOTAIR, HOXA10-AS, HOXC13-AS, HPSE2, HSD17B8, HSPA1L, HSPB2, HSPB2-C11orf52, HSPG2, HTR5A-AS1, ICE2, ICMT, ID2, IGFBP2, INKA1, ITIH4, JUND, KCNJ11,
KCTD1, KDM2A, KLF10, KLK6, KSR2, L1CAM, L3MBTL2, LACTB, LAT, LDB3, LEF1, LGR4, LHX2, LHX6, LIN52, LINC-PINT, LINC00466, LMF1, LMTK1, LOC100506801, LOC256880, LRIT1, LRRC10, LRRC10B, LRRC14,
LRRC41, MAFA, MAGI2-AS2, MAP1A, MAP3K21, MAPK10, MAPK8, MAPK8IP1, MBTPS1, MCM8, MECOM, MEGF8, MIMT1, MIR124-3, MIR125A, MIR132, MIR1469, MIR191, MIR212, MIR218-1, MIR219A1, MIR3127, MIR3132, MIR3197, MIR3658,
MIR3660, MIR3944, MIR425, MIR4322, MIR4484, MIR4488, MIR4489, MIR4640, MIR4648, MIR4659B, MIR4683, MIR4797, MIR5188, MIR675, MIR760, MIR769, MIR9-2, MIR99B, MIRLET7E, MIS12, MLLT11, MMP23A, MMP23B, MOAP1, MPDZ,
MPZL3, MRPL53, MRPL57, MRRF, MSI1, MSMO1, MSX1, MUC1, MYBPC2, MYLK-AS1, NAGPA-AS1, NAMPT, NCAM1, NCK2, NCKIPSD, NCR3, NECTIN1, NEDD4, NEGR1, NELFA, NEUROD2, NFATC2, NFE2L2, NFIB, NFKBIB,
NHERF2, NHLRC1, NIPBL-DT, NKAPD1, NKX2-8, NLK, NPBWR1, NPHP3, NPHP3-ACAD11, NPHP4, NPTX1, NR2F2, NRAP, NRBP2, NRN1L, NTN1, NUDT3, NYAP2, OR1A1, OR51B2, PAN2, PAN3, PARVA, PAX4, PAX6,
PAX6-AS1, PAXIP1, PCBP2, PCDH19, PCDHAC2, PCDHB10, PCDHB13, PCDHB16, PCDHB17P, PCDHB8, PDCD6IP, PDE10A, PDE4DIP, PDIA2, PDZD8, PEX11B, PEX13, PHPT1, PKD2L2, PKN2, PLEKHH3, PNLDC1, PPP1R12A, PPP1R14A, PPP2R5A,
PPP3CB, PRDM8, PRRT2, PRRT4, PSPC1, PTGES2-DT, PTGES3L, PTGES3L-AARSD1, PTPA, PYM1, QTRT1, RAB11FIP3, RAB1B, RAB28, RABGAP1L, RALGAPA1, RALYL, RARG, RB1, RBBP6, RBCK1, RCAN2, RDH10, REST, REXO2,
RGS7, RGS8, RHBDD1, RIMKLA, RING1, RNF128, RNF225, ROBO1, ROMO1, RPLP1, RPP25L, RPS19, RRM1, RRS1-DT, RTL5, RTN4R, RUNX1T1, RXRB, RYR1, S1PR1, SAMD10, SARNP, SATB1, SCAF1, SCAF4,
SCARNA12, SCN2A, SCRT2, SDAD1, SDE2, SEC23IP, SEL1L, SEMA4A, SEPT5-GP1BB, SEPTIN5, SESN1, SFRP2, SGK3, SHANK3, SHISA3, SHLD2, SLC11A2, SLC16A1, SLC25A14, SLC25A34, SLC25A5-AS1, SLC2A9, SLC5A2, SLC6A5, SLC6A8,
SLITRK1, SMARCA1, SNRPF, SOCS2-AS1, SOX1, SP5, SP6, SPACA6, SPEN, SRP72, SRSF1, SSNA1, ST3GAL5, STK32C, STRN, SYMPK, SYNE2, SYS1, SYS1-DBNDD2, TALDO1, TBR1, TBX21, TBX5-AS1, TCF4, TCTN1,
TEKTIP1, TELO2, TGFBR3L, TIAL1, TIPE2, TMEFF1, TMEM171, TMEM181, TMEM238, TMEM41B, TNFAIP8L2-SCNM1, TNKS2, TNPO2, TNXB, TOP3A, TP53, TRAPPC10, TRIM37, TRIP12, TRPV1, TSC22D4, TSPAN18, TSPOAP1, TTC14, TTC17,
TTC19, TTF1, TTLL11, UBN1, UBN2, UNC13A, UNCX, UPK2, USF2, USP13, USP8, VIPR1, VMA22, VPS26A, WDR24, WDR46, WNT5A, WNT7B, WT1, WWTR1, YY1AP1, ZBED6, ZBTB3, ZBTB7B, ZDHHC24,
ZIC4, ZNF219, ZNF286A, ZNF518B, ZNF653
